# regulation of behavior

Organism: Sus scrofa
Source: Gene Ontology annotations
Aspect: biological process
Evidence codes: IEA electronic annotation; ISS sequence or structural similarity

Any process that modulates the frequency, rate or extent of behavior, the internally coordinated responses (actions or inactions) of whole living organisms (individuals or groups) to internal or external stimuli.

Genes annotated directly (1):
- CCL3L1 (chemokine (C-C motif) ligand 3-like 1): involved in, ISS

Genes annotated directly: involved in, IEA (7):
MDK, BAIAP3, HTR2B, HTR1B, HTR1A, HTR1D, HOXA1

Further genes annotated to more specific terms (26):
- ADRB1 (adrenoceptor beta 1)
- AGRP (agouti related neuropeptide)
- APOE (apolipoprotein E)
- CFAP20 (cilia and flagella associated protein 20)
- CNTNAP4 (contactin associated protein family member 4)
- FAM237A (family with sequence similarity 237 member A)
- FAM237B (family with sequence similarity 237 member B)
- FXR1 (FMR1 autosomal homolog 1)
- GHRL (ghrelin and obestatin prepropeptide)
- GPR171 (G protein-coupled receptor 171)
- GRP (gastrin releasing peptide)
- HCRTR2 (hypocretin receptor 2)
- INS (insulin)
- LEPR (leptin receptor)
- MC3R (melanocortin 3 receptor)
- MC4R (melanocortin 4 receptor)
- MCHR1 (melanin concentrating hormone receptor 1)
- MEF2C (myocyte enhancer factor 2C)
- MTOR (mechanistic target of rapamycin kinase)
- NLGN1 (neuroligin 1)
- NR1D1 (nuclear receptor subfamily 1 group D member 1)
- PMCH (pro-melanin concentrating hormone)
- PTGDS (prostaglandin D2 synthase)
- QRFP (pyroglutamylated RFamide peptide)
- STAT3 (signal transducer and activator of transcription 3)
- STRA6 (signaling receptor and transporter of retinol STRA6)

Identifier: GO:0050795
Synonyms: regulation of behaviour
Parent terms: is a regulation of multicellular organismal process
Regulates: regulates behavior
Child terms with annotated genes: regulation of circadian sleep/wake cycle (7); positive regulation of behavior (7); negative regulation of behavior (2); regulation of feeding behavior (13); regulation of locomotor rhythm (1); regulation of grooming behavior (1); regulation of behavioral fear response (3)
